microRNA set: Tnfrsf1a
Species: Rattus norvegicus
Database: miEAA, miRTarBase mature

microRNAs (1):
- rno-miR-29a-3p
